Disease: tracheal disease
Species: Drosophila melanogaster
Database: Alliance of Genome Resources disease annotations
Description: Diseases involving the TRACHEA.
Identifier: DOID:3225
Synonyms: tracheal diseases; tracheal disorder
Parent terms: is a respiratory system disease; is a upper respiratory tract disease
Child terms with annotated genes: tracheal stenosis (2); Tracheoesophageal Fistula (11)
Evidence codes: IEA electronic annotation

Associated genes (3):
- btl (breathless): marker via orthology, IEA based on Fgfr2 (Rno)
- dpp (decapentaplegic): marker via orthology, IEA based on Bmp4 (Rno)
- htl (heartless): marker via orthology, IEA based on Fgfr2 (Rno)

Further genes annotated to more specific terms (13):
CG14613 Qsox1 Dop1R1 hh alpha-Cat Qsox2 Fur2 Qsox3 Oseg2 Qsox4 ci btv opa
